Organism: Homo sapiens
Source: miEAA, NPInter precursor

microRNAs (2):
hsa-mir-196a-2 hsa-mir-6766

microRNA set: YWHAQP6
